Organism: Homo sapiens
Source: ENCORI (starBase), predicted sites supported by Argonaute CLIP-seq

Targets (1396):
AAK1, ABCC3, ABCC5, ABHD12, ABHD14B, ABHD4, ABI2, ABL2, AC004223.3, AC006064.6, AC010323.1, AC011448.1, AC037459.1, AC097634.4, AC105052.1, AC105052.3, AC106886.5, AC114490.1, AC124312.1, AC137834.1, AC244197.3, ACACA, ACAP2, ACIN1, ACP2,
ACTB, ACTN4, ACTR3B, ADAM19, ADAMTS9, ADAMTSL1, ADARB1, ADCY6, ADCY9, ADD3, ADGRG1, ADGRL1, ADH5, ADISSP, ADNP, ADO, AFAP1, AFDN, AGO1, AHCYL2, AHDC1, AHR, AKAP10, AL162417.1, AL353671.1,
AL359736.1, AL445685.3, AL591806.2, AL713999.1, ALKBH5, AMER2, AMMECR1, AMOTL1, ANKH, ANKRD27, ANKRD28, ANKRD40, ANKRD50, ANKRD52, ANXA6, AP000781.2, AP2M1, APC, APLP2, APOBEC3C, AR, ARF3, ARF5, ARFGEF3, ARFIP1,
ARHGAP1, ARHGAP12, ARHGEF12, ARID1A, ARID1B, ARID2, ARID3B, ARIH1, ARL5B, ARL6IP4, ARMCX5-GPRASP2, ARPC2, ASPNAT, ASXL1, ASXL3, ATF2, ATF6, ATF7, ATG13, ATG2A, ATG5, ATN1, ATP2A2, ATP5F1C, ATP6V0A1,
ATP6V0D1, ATP6V0E1, ATP8A1, ATXN10, ATXN1L, ATXN7L3, ATXN7L3B, AUTS2, AVL9, BACE2, BAG3, BAK1, BASP1, BAX, BAZ1B, BAZ2A, BCAM, BCAT1, BCDIN3D, BCL2L1, BCL3, BCL9L, BEGAIN, BEX4, BIRC3,
BLCAP, BMF, BMP2, BRK1, BRPF1, BSCL2, BSN, BTBD19, BTBD7, BTF3L4, BTN2A1, BTRC, BZW2, C11orf68, C12orf76, C20orf96, C22orf39, C2CD5, C3orf52, C4orf46, C8orf58, CA12, CABLES2, CACNG7, CACUL1,
CADM1, CALD1, CALHM2, CALM2, CALU, CAMK1D, CAMK2D, CAMK2N1, CAMK4, CAMTA2, CAND1, CANT1, CANX, CAP1, CAPZB, CAVIN1, CBFA2T3, CBL, CBLL1, CBS, CCDC106, CCDC120, CCDC69, CCDC88A, CCKBR,
CCND3, CCNI, CCNT2, CD276, CD2AP, CD34, CD4, CD47, CD93, CDC14A, CDC42BPA, CDC42BPB, CDC42SE1, CDC50A, CDCA8, CDH13, CDK10, CDK16, CDK2AP1, CDK8, CDKN1A, CDS1, CELSR2, CELSR3, CENPB,
CENPN, CEP170, CERK, CERS1, CERS2, CES2, CGN, CHD4, CHD7, CHD9, CHERP, CHGA, CHLSN, CHMP7, CIAPIN1, CKAP4, CLASP1, CLCN3, CLCN7, CLEC11A, CLIP4, CLK2, CLPP, CLSTN1, CLSTN3,
CLTC, CMTM4, CMYA5, CNOT12, CNOT6L, CNTNAP1, COL12A1, COL15A1, COL6A1, COL6A2, COL8A1, COPS7B, CORO2B, CPLX2, CPNE2, CPNE3, CPSF1, CPSF7, CREB3L2, CREB5, CRTC2, CRTC3, CRYBG1, CS, CSDC2,
CSF1, CSK, CSNK1A1, CSNK1G1, CSNK2A1, CSTF1, CTDSP1, CTDSP2, CUL4B, CUX1, CXADR, CXCL12, CYB561D1, CYB5B, CYLD, CYP26B1, CYYR1, D2HGDH, DAAM2, DAB2IP, DAG1, DAPK1, DAZAP2, DBNDD2, DBNL,
DCAF10, DCAF11, DCAF5, DCP1A, DCTN5, DDAH1, DDX17, DENND1A, DESI1, DGAT1, DHCR24, DIAPH1, DIAPH3, DIMT1, DIRAS1, DLG3, DLG5, DLX3, DMWD, DNA2, DNAJB12, DNAJB5, DNAJC13, DNAJC4, DNAJC8,
DNPH1, DOCK6, DOK3, DOK4, DPF2, DPM2, DPP9, DPYSL2, DST, DUSP2, DUSP4, DUSP5, DUSP7, DVL2, DVL3, DYRK1A, DYRK2, DYSF, E2F3, E2F4, EAF1, EDA2R, EDEM1, EDF1, EDIL3,
EEF1A1, EEIG1, EEIG2, EFNA3, EFNB2, EFR3A, EGFL7, EHBP1, EHD1, EIF2S3, EIF3F, EIF4E2, EIF5, EIF5A, ELK1, ELK4, ELMO1, EMD, EML4, ENAH, ENO2, ENSA, ENTPD1, ENTPD7, ENTR1,
EP300, EPAS1, EPB41, EPB41L1, EPHB2, ERBB3, ERC1, ERG28, ERLIN2, ERRFI1, ESPL1, ESR2, ETV6, EXOC3, EXTL2, EZH1, EZH2, F11R, FADS2, FAF2, FAIM2, FAM131A, FAM168A, FAM168B, FAM171B,
FAM219A, FAM43A, FAM53C, FANCL, FBN2, FBP1, FBRS, FBXL16, FBXL20, FBXO21, FBXO41, FBXO9, FBXW7, FCHSD2, FEM1B, FERMT2, FGF5, FHIP2B, FIBCD1, FIGN, FJX1, FKBP10, FKBP1A, FMN2, FMNL2,
FNBP1, FNBP1L, FNBP4, FNDC3B, FNIP1, FOXA1, FOXF1, FOXF2, FOXN3, FOXO1, FOXP1, FOXP4, FRAT2, FRMD4A, FRMD6, FUBP1, FUS, FXR1, FZD1, FZD3, FZD5, FZD8, G3BP2, GABRG2, GALNT1,
GALNT10, GALNT17, GALNT2, GAN, GAS2L1, GATA2, GATAD2B, GATD1, GBA2, GBF1, GDF1, GFOD1, GHDC, GIGYF1, GIT1, GLCE, GLG1, GLI3, GLIS2, GM2A, GOLGA1, GOLGA8A, GPC1, GPR161, GPR27,
GPRASP3, GPRC5A, GPSM1, GPSM2, GRAMD1B, GRHL2, GRWD1, GSE1, GSK3A, GSK3B, GSTO2, GTF2A1, GTF2F1, H2AZ2, HAUS3, HBA1, HBP1, HCFC1, HCLS1, HDAC3, HDGFL2, HDLBP, HEATR5B, HECTD4, HERC1,
HGSNAT, HHIP, HILPDA, HIPK1, HIPK2, HIPK3, HIRA, HMGA1, HMGA2, HMGXB3, HNF4A, HNRNPA0, HNRNPA2B1, HNRNPH1, HNRNPH3, HNRNPUL2, HNRNPUL2-BSCL2, HOXB13, HOXB9, HOXC10, HOXC4, HOXD9, HP1BP3, HPCAL1, HSPB6,
HSPBP1, HSPG2, HTRA1, HYOU1, ICAM1, ID4, IDS, IFIT2, IGF1R, IGF2, IGF2BP1, IGF2R, IGFBP5, IGFBP7, IGKC, IKZF2, IL17RD, IL1R1, ILF3, ILRUN, IMPDH1, ING3, INO80D, INPP5B, INSIG1,
IPO7, IPPK, IQGAP1, IQSEC2, IRF2BP1, IRGQ, IRS4, ISG20L2, ITGA3, ITGA6, ITGAV, ITPRID2, ITSN1, IVNS1ABP, JMY, JPT1, JUN, JUP, KAT6A, KAT7, KCNA1, KDM2A, KDM5A, KDM5C, KDM6A,
KDM6B, KIAA0319L, KIAA0513, KIAA0825, KIAA0930, KIAA1217, KIAA1549, KIAA1549L, KIAA1671, KIF13A, KIRREL1, KLF3, KLF6, KLF7, KLHDC4, KLHL31, KLK4, KMT2A, KMT2C, KMT2D, KMT2E, KPNA3, KPNA6, KRT7, KRT8,
KRT80, KRTCAP2, KSR2, LAMA5, LAMC1, LAMC2, LANCL1, LATS1, LCMT2, LDB2, LDLRAD3, LDLRAP1, LEPROT, LHFPL2, LIMK2, LIPH, LMAN2L, LMLN, LMNB2, LNPEP, LPP, LRP12, LRRC14, LRRC32, LRRC59,
LSAMP, LSM14A, LSR, LTBP3, LUC7L, LUC7L2, LUZP1, LYVE1, LZTS1, LZTS3, MACROH2A2, MAFG, MAL2, MAML1, MAML2, MAMLD1, MAN1A1, MAN1A2, MAP1A, MAP1B, MAP2K4, MAP3K11, MAP3K12, MAP3K7, MAP4,
MAP4K4, MAPK1, MAPK14, MAPKAPK2, MARCHF6, MARCKS, MARCKSL1, MARK2, MAST2, MAT2A, MAX, MBD6, MBNL2, MBNL3, MBP, MCCC2, MCM10, MDM4, MECP2, MED1, MED13L, MED15, MED21, MEF2D, MEGF9,
MEIS2, MEPCE, METTL9, MEX3A, MEX3B, MFHAS1, MGA, MGST1, MIB1, MICU3, MIDEAS, MIDN, MIER2, MINK1, MKNK2, MLF2, MLLT1, MLLT10, MLX, MLYCD, MMP16, MMRN2, MNT, MON1B, MOSPD2,
MPDU1, MRPL30, MSL1, MTCL2, MTMR4, MTRNR2L3, MTSS2, MTUS1, MTX3, MUL1, MYADM, MYCN, MYL6, MYO1C, MYO5C, N4BP2L2, NAA10, NAA15, NAA20, NAA50, NACC2, NANOS1, NAPA, NAV1, NAV2,
NAV3, NBEA, NBL1, NCALD, NCAM2, NCEH1, NCOA6, NCOA7, NCR3LG1, NDEL1, NDRG1, NDST1, NDUFA10, NDUFA7, NDUFB5, NDUFS1, NDUFS7, NECAP1, NECTIN1, NECTIN3, NEIL2, NEK6, NEU3, NEURL1B, NF1,
NFAT5, NFE2L1, NFIB, NFIC, NFIX, NHERF1, NHLRC3, NHSL1, NHSL3, NIBAN2, NIPAL3, NISCH, NKTR, NLN, NME1, NOL4L, NOL9, NOP2, NOTCH2, NOVA2, NPDC1, NPEPPS, NPR2, NR2F1, NR2F2,
NR4A1, NR6A1, NRBP1, NRBP2, NRF1, NRIP3, NRP2, NSD3, NSG2, NTSR1, NUCKS1, NUDT16, NUDT5, NUP153, NUP155, NUP188, NUP205, NUP85, NUP98, NUTF2, NXF1, NYNRIN, OAS2, OAS3, OGT,
OLA1, OLIG1, ONECUT3, OPA3, ORAI1, OSBP, OSBPL1A, OTUD7B, OXSR1, PABPC1, PABPC3, PACS1, PACSIN1, PAFAH1B1, PAFAH1B2, PAK4, PAK6, PALB2, PALM, PALM2AKAP2, PBX1, PC, PCBP2, PCDH11X, PCDHGA1,
PCDHGA10, PCDHGA11, PCDHGA12, PCDHGA2, PCDHGA3, PCDHGA4, PCDHGA5, PCDHGA6, PCDHGA7, PCDHGA8, PCDHGA9, PCDHGB1, PCDHGB2, PCDHGB3, PCDHGB4, PCDHGB5, PCDHGB6, PCDHGB7, PCDHGC3, PCDHGC4, PCDHGC5, PCGF2, PCNT, PCNX1, PCYT1A,
PDE4A, PDGFB, PDHA1, PDLIM2, PDPR, PEA15, PEAK1, PEAR1, PEG10, PER1, PEX11B, PEX26, PEX5L, PFKFB3, PFN1, PGAP4, PHACTR4, PHC2, PHF12, PHF5A, PI4K2A, PIEZO1, PIM1, PIM2, PINX1,
PIP4K2B, PIP4P1, PIP5K1A, PIP5K1C, PITPNA, PKD2, PKM, PLAGL2, PLCD3, PLEC, PLEK, PLEKHA2, PLEKHB1, PLP2, PLPPR2, PLXNA2, PMEPA1, PNKD, PNRC1, PNRC2, PODXL, POFUT2, POLDIP3, POLR2A, POLR2E,
POLR3D, POLR3H, POMT2, POU2AF1, POU2F2, PPIF, PPIG, PPIP5K2, PPL, PPM1F, PPP1CB, PPP1R12B, PPP1R1B, PPP1R3C, PPP2R1A, PPP2R2A, PPP2R2D, PPP2R5A, PPP2R5E, PPP4C, PPP4R3A, PPP6C, PPP6R3, PRDM1, PRDM2,
PRDX5, PREX1, PRICKLE2, PRKACB, PRKAG2, PRKAR2A, PRKCA, PRKCE, PRLR, PROSER1, PROX1, PRPS2, PRR12, PRR13, PRR14L, PRRC1, PRRX1, PRUNE2, PSAP, PSD3, PSKH1, PSMD11, PSMD3, PSME3, PSME3IP1,
PSMF1, PTCH1, PTDSS2, PTEN, PTGES3, PTGR3, PTMS, PTPA, PTPN14, PTPN23, PTPN3, PTPN9, PTPRS, PUM1, PURA, PVR, PWWP2A, PXMP4, PXN, PYGO2, QKI, QSOX2, R3HDM1, R3HDM2, RAB11FIP5,
RAB28, RAB2B, RAB35, RAB3B, RAB3GAP1, RAB5B, RAB6B, RAB8A, RAD23A, RAI1, RAI14, RALA, RALGDS, RAP2B, RAPH1, RARG, RASGRP3, RBBP6, RBFOX2, RBL2, RBM12, RBM23, RBM33, RBM38, RBM47,
RBM4B, RBPMS, RCN3, RCOR1, RCOR3, RDH11, RELA, RERE, RETREG2, REXO4, RFFL, RFK, RFWD3, RGS4, RGS5, RHBDD1, RHBDD2, RIGI, RIMS3, RIT1, RLIG1, RNASE1, RNF114, RNF145, RNF24,
RNF41, RORB, RPA1, RPH3A, RPL13, RPL13A, RPRD1B, RTF1, RTL6, RTL8A, RTL8C, RTN4, RTN4RL2, RUNX1T1, RUSC1, RUSF1, S100A1, S100A14, SACK1G, SAMD4B, SAP18, SASH1, SATB1, SC5D, SCAF1,
SCAF4, SCAMP4, SCAMP5, SCARB1, SCARB2, SCD, SCN3B, SCN5A, SCYL2, SEC14L1, SEC62, SECISBP2L, SEH1L, SELENOI, SELENON, SEMA4B, SEMA4C, SEMA6A, SEMA7A, SEPTIN8, SERPINB9, SERTAD4, SESTD1, SETD1A, SETD5,
SETD7, SFPQ, SGK1, SGTA, SH3BGRL3, SH3BP2, SH3GL1, SH3PXD2A, SH3PXD2B, SH3TC2, SHANK2, SHE, SHISA5, SHROOM2, SHROOM3, SHROOM4, SHTN1, SIGMAR1, SIPA1L3, SIRT3, SIX2, SKI, SLC11A2, SLC16A9, SLC25A17,
SLC25A23, SLC25A29, SLC25A37, SLC25A6, SLC29A3, SLC35E2B, SLC35F6, SLC36A1, SLC38A7, SLC39A10, SLC41A1, SLC43A3, SLC6A17, SLC75A1, SLC7A1, SLC7A6, SLC8A1, SLC9A1, SLFN5, SMAD7, SMARCC2, SMC1A, SMG5, SMG9, SNAP23,
SNAP25, SNAP91, SNAPC4, SNED1, SNRPN, SNTB2, SNU13, SNX1, SNX11, SNX3, SNX30, SNX8, SOAT1, SOCS1, SOCS3, SORBS3, SORT1, SOX10, SOX4, SOX7, SP1, SP2, SPARC, SPATA13, SPDEF,
SPINT2, SPRED1, SPRY4, SPSB4, SPTSSB, SPTY2D1, SRCAP, SREBF1, SREBF2, SRF, SRGAP1, SRP72, SRPK2, SRRM1, SRRM2, SRRM4, SRSF2, SSBP3, SSH1, SSU72, ST3GAL1, ST6GAL1, ST8SIA3, STAG2, STARD4,
STAT2, STAT3, STC2, STEAP3, STK25, STK35, STK39, STK40, STRAP, STRN, STX11, STX1B, STX3, STX6, STXBP5, SUCO, SUDS3, SUN2, SUPT16H, SUSD6, SUZ12, SYMPK, SYNE1, SYNJ2, SYNPO2L,
SYPL1, SYS1-DBNDD2, TAF11, TAF3, TAF5L, TAF8, TANC1, TANC2, TAOK1, TAOK3, TATDN2, TAX1BP1, TBC1D13, TBC1D24, TBC1D9, TBC1D9B, TBL2, TCF4, TEAD2, TEF, TEK, TENT5A, TEX261, TFAP2A, TFDP2,
TFG, TGFB2, TGFBRAP1, TGIF1, TGOLN2, THAP6, THBD, THBS1, THEM6, THRA, THRAP3, THRB, THSD4, TICAM1, TIMM8A, TIMP3, TJAP1, TJP1, TKFC, TLE3, TLE5, TM4SF1, TM4SF18, TM9SF4, TMED10,
TMED5, TMED7, TMEM101, TMEM107, TMEM109, TMEM161B, TMEM164, TMEM170A, TMEM184B, TMEM245, TMEM25, TMEM35B, TMEM37, TMPPE, TMSB4X, TNFRSF10A, TNFRSF1B, TNFRSF21, TNFSF9, TNRC18, TNRC6A, TNRC6B, TNS1, TNS3, TOB2,
TOP2A, TOR1AIP2, TOR2A, TOX4, TP53INP1, TPD52L2, TPGS2, TPP1, TRAF3IP2, TRAF6, TRAM2, TRAPPC10, TRAPPC3, TRDMT1, TRIM33, TRIM35, TRIM4, TRIM65, TRIM71, TSC22D1, TSC22D2, TSPAN14, TSPAN18, TSPAN31, TSPAN9,
TSPYL5, TSR1, TTBK2, TTLL4, TTYH3, TULP4, TUSC2, TXNDC12, U2SURP, UACA, UBAP2L, UBE2E1, UBE2N, UBE2O, UBE3C, UBN2, UBR4, UBTF, UBXN2B, ULK1, UMPS, UNC5B, UPK3BL1, UQCR11, URM1,
USB1, USP12, USP20, USP22, USP36, USP42, UTP11, UTRN, VAMP1, VAMP2, VANGL1, VAPB, VASH1, VAT1, VCPIP1, VEGFA, VOPP1, VPS13C, VPS25, VPS36, VPS41, VPS4B, VPS53, VRK3, WASF1,
WASF2, WASF3, WASL, WBP11, WBP1L, WDR26, WDR5, WDTC1, WFS1, WIPF1, WIPF2, WIPF3, WNK1, WTAP, XPO6, XPOT, XRCC5, XYLT1, YAP1, YLPM1, YPEL3, YTHDC2, YWHAB, YWHAE, YWHAG,
YWHAZ, YY1, ZBTB10, ZBTB25, ZBTB33, ZBTB34, ZBTB4, ZBTB7A, ZBTB7B, ZC3H12C, ZC3H13, ZC3H18, ZCCHC10, ZCCHC17, ZDBF2, ZDHHC21, ZDHHC9, ZFAND5, ZFHX3, ZFHX4, ZFP36, ZFP64, ZFP90, ZFP91, ZFYVE16,
ZFYVE26, ZIC2, ZKSCAN1, ZMAT3, ZMIZ1, ZMYM6, ZNF207, ZNF317, ZNF444, ZNF451, ZNF468, ZNF512B, ZNF529, ZNF592, ZNF609, ZNF655, ZNF664, ZNF687, ZNF703, ZNF704, ZYX

microRNA: hsa-miR-766-5p
